Organism: Xenopus laevis
Source: Alliance of Genome Resources disease annotations
Evidence codes: IEA electronic annotation

Associated genes (1):
- pmf1.L (polyamine-modulated factor 1 L homeolog): implicated via orthology, IEA based on PMF1 (Hsa)

Further genes annotated to more specific terms (8):
- pten.S (phosphatase and tensin homolog S homeolog)
- pten.L (phosphatase and tensin homolog L homeolog)
- kdm6a.S (lysine demethylase 6A S homeolog)
- fgfr3.S (fibroblast growth factor receptor 3 (achondroplasia, thanatophoric dwarfism) S homeolog)
- kdm6a.L (lysine demethylase 6A L homeolog)
- ca2.L (carbonic anhydrase 2 L homeolog)
- ca2.S (carbonic anhydrase 2 S homeolog)
- fgfr3.L (fibroblast growth factor receptor 3 (achondroplasia, thanatophoric dwarfism) L homeolog)

Disease: bladder carcinoma
A urinary bladder cancer that has material basis in abnormally proliferating cells derives from epithelial cells.
Identifier: DOID:4007
Synonyms: carcinoma of bladder; carcinoma of urinary bladder; urinary bladder carcinoma
Parent terms: is a urinary bladder cancer; is a carcinoma
Child terms with annotated genes: bladder squamous cell carcinoma (2); bladder urothelial carcinoma (6)
